# transmembrane receptor protein serine/threonine kinase signaling pathway

Organism: Mus musculus
Source: miEAA, miRPathDB GO Biological process mature

microRNAs (10):
mmu-miR-148b-3p mmu-miR-582-3p mmu-miR-127-3p mmu-miR-152-3p mmu-miR-201-5p mmu-miR-1960 mmu-miR-125b-2-3p mmu-miR-133b-3p mmu-miR-133a-3p mmu-miR-148a-3p
